Gene list: intermediate stratum of r9BL
Species: Mus musculus
Database: Enrichr library Allen Brain Atlas
Set type: genes expressed above or below the brain average in a brain structure
Resource: http://www.brain-map.org/

Up-regulated or higher (301):
Aanat, Aass, Abca7, Abcc2, Abcc6, Abcd4, Abt1, Abtb2, Acrbp, Adamdec1, Adamts14, Adamts3, Adcy10, Adcy7, Adm, Alg6, Angptl6, Ano4, Anxa4, Apoa5, Apol6, Aqp9, Arid3a, Arl5b, Armcx5,
Arpc1b, Asb11, Asb2, Asb5, Asb6, Aspn, Tat, Atg14, Atic, Bace2, Bcl2l12, Bhmt2, Bpifa1, Bpifa3, C12ORF60, C16ORF54, C16ORF58, C21ORF91, C2cd4a, C3, Capn3, Casp8ap2, Ccna1, Ccne2, Cd46,
Cdca4, Clhc1, Cln8, Cnr2, Commd8, Commd9, Copg2, Cops9, Cr1l, Cradd, Crispld2, Crppa, Crygs, Ctsw, Cyp26b1, Dcn, Dkk4, Dmp1, Dnai7, Dnmt3a, Dock8, Dut, Dynlt2b, E4f1, Eif3f,
Eif5, Epgn, Eps8l3, Eras, Etv3, F11, Fam111a, Fam170b, Fanca, Fcamr, Fgf15, Fgf20, Fktn, Flt1, Folr2, Frem2, G6pdx, Galnt12, Gba1, Gemin5, Gfus, Ghrh, Ghsr, Gja3, Glt1d1,
Gnat3, Gpha2, Gpr157, Gpx5, Gpx7, Gsdmd, H3c8, Hapln1, Hars1, Herc6, Hlx, Hmga1, Hmx1, Hoxa9, Hoxc4, Hs3st1, Hscb, Htr6, Ikzf1, Il12rb1, Il21, Ing1, Ino80d, Insl5, Irf9,
Irx2, Itpr3, Kank1, Kcna10, Kcna7, Kcnk10, Kdm5d, Klf1, Klhl15, Klhl24, Klhl25, Klrg2, Kremen2, Krt4, Lcmt2, Lims1, Lipe, Lipt2, Lmln, Lmo2, Lrrc15, Lrrc69, Lrriq4, Lsp1, Lvrn,
Ly75, Mc3r, Med8, Mepe, Mki67, Mlxipl, Mmp19, Mmrn2, Mospd3, Mr1, Mrap2, Mre11a, Mrpl10, Mrpl19, Mrps2, Msgn1, Mtap, Myh13, Myo1f, Neb, Nfam1, Nrf1, Nfe2l2, Nod2, Myc,
Nr1d1, Nr1h3, Nrg4, Odf2l, Olfm4, Olig3, Otog, P2rx3, Papln, Parp16, Pax9, Pde8a, Pdlim2, Pebp4, Pex11b, Phkg1, Phldb2, Pigx, Pikfyve, Pkd1l3, Plcd1, Plg, Plk3, Pnliprp1, Poc1b,
Ppih, Prkab1, Prkd1, Prlhr, Prrx2, Prss41, Prss42, Ptpn18, Ptprt, Pus7, Rgsl1, Rnd2, Rnf168, Rpia, Rsad2, Rspo3, Rtn2, S100a4, Saxo4, Scarb1, Scn9a, Sdr16c5, Sec16b, Selenov, Sema4a,
SERPINA3, Setbp1, Sgcg, Shq1, Siglece, Sipa1l2, Sit1, Slc11a2, Slc12a8, Slc15a5, Slc16a10, Slc22a15, Slc39a6, Slc4a8, Slc5a6, Slc6a14, Slc6a16, Snx8, Spdya, St8sia4, Stat2, Stil, Stk31, Stx11, Stx19,
Sycp3, Synrg, Szt2, Tacr1, Tap1, Tars1, TAS2R1, Tbx15, Tcp11l1, Tek, Thada, Tigd4, Tinag, Tlr5, Tlr7, Tlr8, Tmc4, Tmco5a, Tmem43, Tnfrsf11b, Tnni3, Top2a, Tprkb, Traf7, Triobp,
Trmt11, Tsc22d4, Ttc34, Txnrd3, Tyw2, Ubd, Unc93a, Utf1, Vrtn, Vsx2, Wee2, Wnt1, Wnt10b, Wnt2b, Wnt3, Wnt4, Xpnpep2, Zbtb40, Zbtb7c, Zfp341, Zfp654, ZNF275, ZNF408, ZNF502, ZNF559-ZNF177,
Zp2

Down-regulated or lower (300):
Acad10 Acadvl Adipoq Adnp2 Agxt Alas1 Alcam Aldh6a1 Alg3 Amotl2 Anapc4 Api5 Arhgef5 Arhgef6 Arid4a Arih2 Arl13a Armc1 Asgr2 Asrgl1 Atcay Atf7ip Atg13 Atn1 Atp6v0d1
Banp Bbs9 Bcl7a C11ORF30 C17ORF98 C19ORF70 C1ORF54 C1qc C5ORF46 C6ORF201 C7ORF25 Cavin3 Cbx7 Ccdc116 Ccdc125 Ccnl2 Cd300e Cd47 Cdc23 Cdc42ep2 Cdc42se1 Cdk17 Cdk5r2 Cenpm CES3
Chd3 Chrac1 Cilk1 Clca1 Clcnkb Clp1 Clps Commd3 Commd7 Cox7a2 Crybb2 Csf1r Ctsf Ctsh Cybb Dcaf12 Derl2 Dgka Dhrs7b Dhx8 Dlg5 Dlk2 Dnaaf4 Dnajc4 Dscam
Dync1li1 Ect2 Eef1g Efnb1 Ehhadh Eif4ebp1 Elmo2 Enox1 Epha10 Eps8l2 Epyc Erlec1 Esam Esco1 Exosc10 Ext2 F2rl1 FAHD2B Fam20b Fam32a Fcgr2b Fgf7 Fkbp1a Flcn Fndc8
Fuca1 FUT10 Gabra1 Gamt Gdpd4 Galt Gnl2 Gpbp1 Gpx8 Grtp1 Gsg1 Gtf2a1 Hacl2 Hdac7 Hephl1 HIST1H2BO Hsd17b4 Inha Itgb7 Itpripl2 Kat2a Kcng2 Kctd11 Kdm3a Kdm5b
KIAA1324 KIAA1598 KIAA2022 Klhdc4 Klrg1 Krt5 Laptm5 Large2 Lect2 Lnx2 Lrp1 Lrpap1 Lrrc4b Lsr Lyplal1 Lyzl4 Lztr1 Macroh2a1 Mad2l1bp Mast3 Mau2 Med29 Megf6 Metap2 Mettl25b
Mfsd2a Mgst1 Mif4gd Mis12 Mllt3 Mmp14 Mmp28 Mnd1 Mpv17l2 Mrpl14 Mrpl2 Mrps16 Myl6b Naa35 Nadsyn1 Nagpa Ncln Ndel1 Ndufb11 Neurl3 Nhlh2 Nipal2 Nme7 Nop2 Nos2
Nox4 Npepps Nt5dc2 Nudc Olah Olfml3 Or10w1 P3h3 P4hb Pank3 Pcdhga8 Pcdhgc3 Pdzd4 Pigyl Pla2g2f Plagl1 Plekhb1 Plekhg6 Pnoc Pon2 Ppat Ppp1r42 Pkd1 Prpf6 Prrt4
Psd2 Rassf10 Rbbp7 Rcn3 Rhbdd1 Rln1 Rnase1 Rnf135 Rnf141 Rnf8 Rpl22 Rps21 Rrp7a Rsbn1 Rtl6 Sack1c Sash3 Sdc2 Sdhc Selenom Serpinb11 SERPINB4 Serpinc1 Setd4 Setdb1
Shisa2 Sidt2 Siral2 Six3 Slc16a13 Slc17a9 Slc1a5 Slc25a23 Slc38a10 Slc46a3 Slc6a1 Snrnp70 Sorcs3 Sox9 Spam1 Spata1 Spata2 Spats2 Spats2l Spef1 Spon1 Srpx2 Ssrp1 St14 St18
St3gal4 St8sia6 Stat6 Stk16 Syde2 Syne2 Tacc3 Tbc1d13 Tbc1d20 Tdp1 Tdrd5 Tecpr1 Tef Tex9 Tll1 Tmed7 Tmeff2 Tmem129 Tmem164 Tmem245 Tmem47 Tpsg1 Tram1 Trappc9 Trim45
Trim6 Trp53rkb Trpa1 Tsku Tspyl1 Ube2h Ubl7 Ugt2a2 Upk3a Usp26 Usp4 Utp23 Vav3 Vtn Whr1 Wnt3a Wtip Zbtb8a Zbtb8b Zcchc9 Zdhhc7 Zfp57 ZNF334 ZNF644 ZNF7
